Organism: Homo sapiens
Source: Harmonizome dataset TISSUES Curated Tissue Protein Expression Evidence Scores
Set type: tissue
Association: protein-tissue associations by integrating evidence from manual literature curation
Measurement: association by literature curation

Genes (44):
- ACTBL2 (actin beta like 2)
- CCDC9B (coiled-coil domain containing 9B)
- CDCA2 (cell division cycle associated 2)
- COX15 (cytochrome c oxidase assembly factor COX15)
- DNAJA4 (DnaJ heat shock protein family (Hsp40) member A4)
- EIF4G1 (eukaryotic translation initiation factor 4 gamma 1)
- FAR1 (fatty acyl-CoA reductase 1)
- FKBP10 (FKBP prolyl isomerase 10)
- FLNB (filamin B)
- FN1 (fibronectin 1)
- HELLS (helicase, lymphoid specific)
- IGF2BP3 (insulin like growth factor 2 mRNA binding protein 3)
- MIB1 (MIB E3 ubiquitin protein ligase 1)
- MPZL2 (myelin protein zero like 2)
- NEMP1 (nuclear envelope integral membrane protein 1)
- NUP54 (nucleoporin 54)
- PHF8 (PHD finger protein 8)
- PMS2 (PMS1 homolog 2, mismatch repair system component)
- PSPH (phosphoserine phosphatase)
- RABEPK (Rab9 effector protein with kelch motifs)
- RNF114 (ring finger protein 114)
- RTL10 (retrotransposon Gag like 10)
- SLC35B3 (solute carrier family 35 member B3)
- SLC36A1 (solute carrier family 36 member 1)
- SLC41A1 (solute carrier family 41 member 1)
- SRSF5 (serine and arginine rich splicing factor 5)
- STARD8 (StAR related lipid transfer domain containing 8)
- SUGP2 (SURP and G-patch domain containing 2)
- TIPARP (TCDD inducible poly(ADP-ribose) polymerase)
- TMCC1 (transmembrane and coiled-coil domain family 1)
- TMEM192 (transmembrane protein 192)
- TMTC3 (transmembrane O-mannosyltransferase targeting cadherins 3)
- TRUB1 (TruB pseudouridine synthase family member 1)
- TSHZ3 (teashirt zinc finger homeobox 3)
- TUT7 (terminal uridylyl transferase 7)
- ULBP2 (UL16 binding protein 2)
- VPS39 (VPS39 subunit of HOPS complex)
- WDR44 (WD repeat domain 44)
- WIPF1 (WAS/WASL interacting protein family member 1)
- YWHAG (tyrosine 3-monooxygenase/tryptophan 5-monooxygenase activation protein gamma)
- ZBTB33 (zinc finger and BTB domain containing 33)
- ZMYM2 (zinc finger MYM-type containing 2)
- ZNF550 (zinc finger protein 550)
- ZNF772 (zinc finger protein 772)

Set: uterine endometrial cancer cell
More than 95% of uterine cancers arise in the endometrium. Endometrial cancer develops when the cells that make up the endometrium become abnormal and grow uncontrollably. (BRENDA Tissue and Enzyme Source Ontology, BTO_0003871)
